Organism: Saccharomyces cerevisiae S288C
Source: Gene Ontology annotations
Aspect: biological process
Evidence codes: IBA biological aspect of ancestor; IMP mutant phenotype

Genes annotated directly (3):
- YHR140W (uncharacterized protein): involved in, IBA
- PXA2: involved in, IMP (has input oleic acid; has input linoleic acid) PMID:18757502
- PXA1: involved in, IMP (has input linoleic acid; has input oleic acid) PMID:18757502

GO term: long-chain fatty acid catabolic process
The chemical reactions and pathways resulting in the breakdown of a long-chain fatty acid. A long-chain fatty acid has an aliphatic tail containing 13 to 22 carbons.
Identifier: GO:0042758
Synonyms: long-chain fatty acid breakdown; long-chain fatty acid catabolism; long-chain fatty acid degradation
Parent terms: is a long-chain fatty acid metabolic process; is a fatty acid catabolic process
